sensory perception of pain (GO:0019233)
Mus musculus, miEAA, GO Annotations indirect mature

microRNAs (133):
mmu-miR-466e-5p, mmu-miR-3085-3p, mmu-miR-743a-3p, mmu-miR-670-5p, mmu-miR-3106-5p, mmu-miR-294-3p, mmu-miR-181a-5p, mmu-miR-155-5p, mmu-miR-15b-5p, mmu-miR-3470a, mmu-miR-141-3p, mmu-miR-669e-5p, mmu-miR-1933-3p, mmu-miR-466i-5p, mmu-miR-1b-5p, mmu-miR-1968-5p, mmu-miR-511-5p, mmu-miR-1907, mmu-miR-466d-5p, mmu-miR-329-3p, mmu-miR-33-5p, mmu-miR-24-3p, mmu-miR-1958, mmu-miR-17-5p, mmu-miR-3572-3p,
mmu-miR-3102-5p, mmu-miR-297b-5p, mmu-miR-431-5p, mmu-miR-122-5p, mmu-miR-136-5p, mmu-miR-497a-5p, mmu-miR-466m-3p, mmu-miR-129-5p, mmu-miR-125b-5p, mmu-miR-195a-5p, mmu-miR-16-5p, mmu-miR-1199-5p, mmu-miR-362-3p, mmu-miR-664-3p, mmu-miR-1906, mmu-miR-200a-3p, mmu-miR-466d-3p, mmu-miR-1927, mmu-miR-1195, mmu-miR-425-5p, mmu-miR-694, mmu-miR-378a-3p, mmu-miR-669f-3p, mmu-miR-466n-3p, mmu-miR-467f,
mmu-miR-362-5p, mmu-miR-466f-3p, mmu-miR-466p-5p, mmu-miR-133a-3p, mmu-miR-3112-5p, mmu-miR-654-3p, mmu-miR-1843b-5p, mmu-miR-291a-3p, mmu-miR-340-5p, mmu-miR-105, mmu-miR-1896, mmu-miR-466o-3p, mmu-miR-466a-3p, mmu-miR-541-5p, mmu-miR-324-3p, mmu-miR-677-5p, mmu-miR-19b-3p, mmu-miR-376b-3p, mmu-miR-1981-5p, mmu-miR-3473c, mmu-miR-466a-5p, mmu-let-7b-5p, mmu-miR-297b-3p, mmu-miR-190a-5p, mmu-miR-302a-3p,
mmu-miR-5125, mmu-miR-351-5p, mmu-miR-5110, mmu-miR-743b-3p, mmu-miR-129-2-3p, mmu-miR-15a-5p, mmu-miR-669m-3p, mmu-miR-320-3p, mmu-miR-3089-5p, mmu-miR-101a-3p, mmu-miR-466l-5p, mmu-miR-295-3p, mmu-miR-5135, mmu-miR-26a-5p, mmu-miR-692, mmu-miR-466k, mmu-miR-124-3p, mmu-miR-34b-5p, mmu-miR-129-1-3p, mmu-miR-1187, mmu-miR-302d-3p, mmu-miR-339-3p, mmu-miR-758-3p, mmu-miR-125a-5p, mmu-miR-181b-5p,
mmu-miR-290a-5p, mmu-miR-7b-5p, mmu-miR-301b-3p, mmu-miR-22-3p, mmu-miR-26b-5p, mmu-miR-132-3p, mmu-miR-5127, mmu-miR-292a-5p, mmu-miR-3062-5p, mmu-miR-297c-5p, mmu-miR-297a-5p, mmu-miR-466e-3p, mmu-miR-149-5p, mmu-miR-3074-2-3p, mmu-miR-1971, mmu-miR-1192, mmu-miR-150-5p, mmu-miR-30e-5p, mmu-miR-3064-5p, mmu-miR-467g, mmu-miR-495-3p, mmu-miR-878-5p, mmu-miR-3110-5p, mmu-miR-196a-5p, mmu-miR-3087-3p,
mmu-miR-466i-3p, mmu-miR-322-5p, mmu-miR-706, mmu-miR-302b-3p, mmu-miR-1964-5p, mmu-miR-223-3p, mmu-miR-204-5p, mmu-miR-216b-5p
